Organism: Rattus norvegicus
Source: Alliance of Genome Resources disease annotations
Evidence codes: IEA electronic annotation

Associated genes (1):
- Scn4a (sodium voltage-gated channel alpha subunit 4): implicated via orthology, IEA based on SCN4A (Hsa), Scn4a (Mmu)

Disease: hyperkalemic periodic paralysis
An autosomal dominant familial disorder which presents in infancy or childhood and is characterized by episodes of weakness associated with hyperkalemia. During attacks, muscles of the lower extremities are initially affected, followed by the lower trunk and arms. Episodes last from 15-60 minutes and typically occur after a period of rest following exercise. A defect in skeletal muscle sodium channels has been identified as the cause of this condition. Normokalemic periodic paralysis is a closely related disorder marked by a lack of alterations in potassium levels during attacks of weakness. (Adams et al., Principles of Neurology, 6th ed, p1481)
Identifier: DOID:14451
Synonyms: adynamia episodica hereditaria; Adynamia Episodica Hereditaria with or without Myotonia; Familial Hyperkalemic Periodic Paralysis; Gamstorp Disease; Gamstorp Episodic Adynamy; HYPERKALEMIC PERIODIC PARALYSIS TYPE 1
Parent terms: is a familial periodic paralysis
